GO term: antibacterial humoral response
Species: Rattus norvegicus
Database: Gene Ontology annotations
Description: An immune response against bacteria mediated through a body fluid. Examples of this process are the antibacterial humoral responses in Mus musculus and Drosophila melanogaster.
Identifier: GO:0019731
Parent terms: is a antimicrobial humoral response; is a defense response to bacterium
Child terms with annotated genes: antibacterial peptide production (5); induction of bacterial agglutination (3)
Aspect: biological process
Evidence codes: IBA biological aspect of ancestor; IEA electronic annotation; ISO sequence orthology; ISS sequence or structural similarity

Genes annotated directly (7):
- Bpifa1 (BPI fold containing family A, member 1): involved in, ISS; IBA; ISO
- Jchain (joining chain of multimeric IgA and IgM): involved in, IEA
- Camp (cathelicidin antimicrobial peptide): involved in, IEA
- Ltf (lactotransferrin): involved in, IBA; ISO
- Rnase6 (ribonuclease A family member 6): involved in, IBA; ISO
- Rnase4 (ribonuclease A family member 4): involved in, ISS; IEA; ISO
- Dao (D-amino-acid oxidase): involved in, IEA; ISO

Genes annotated directly: involved in, IBA (38):
- Bpifa5 (BPI fold containing family A, member 5)
- Defa24 (defensin alpha 24)
- Defa3 (defensin alpha 3)
- Defa31 (defensin alpha 31)
- Defa5 (defensin alpha 5)
- Defa6 (defensin alpha 6)
- Defa8 (defensin alpha 8)
- Defa9 (defensin alpha 9)
- Defal1 (defensin alpha-like 1)
- ENSRNOG00000070986
- H2bc4 (H2B clustered histone 4)
- H2bc6 (H2B clustered histone 6)
- H2bcl1 (H2B clustered histone like 1)
- H2bcl2 (H2B clustered histone like 2)
- H3c13 (H3 clustered histone 13)
- H3c15 (H3 clustered histone 15)
- Hist1h2bg (histone cluster 1, H2bg)
- Hist1h2bo (histone cluster 1 H2B family member O)
- Hist1h2bq (histone cluster 1 H2B family member Q)
- Hist3h2ba (histone cluster 3, H2ba)
- Igg-2a (gamma-2a immunoglobulin heavy chain)
- Igh-6 (immunoglobulin heavy chain 6)
- LOC120097727 (uncharacterized LOC120097727)
- Lpo (lactoperoxidase)
- Np4 (defensin NP-4 precursor)
- Ratnp-3b (defensin rat NP-3 precursor)
- Tf (transferrin)
- Wap (whey acidic protein)
- Wfdc10a (WAP four-disulfide core domain 10A)
- Wfdc12 (WAP four-disulfide core domain 12)
- Wfdc15b (WAP four-disulfide core domain 15B)
- Wfdc16 (WAP four-disulfide core domain 16)
- Wfdc18 (WAP four-disulfide core domain 18)
- Wfdc2 (WAP four-disulfide core domain 2)
- Wfdc21 (WAP four-disulfide core domain 21)
- Wfdc3 (WAP four-disulfide core domain 3)
- Wfdc5 (WAP four-disulfide core domain 5)
- Wfdc9 (WAP four-disulfide core domain 9)

Genes annotated directly: involved in, ISO (4):
Pla2g6 Semg1 Slpi Sprr2a

Further genes annotated to more specific terms (8):
Elane, Fga, Fgb, Klk5, Klk7, Lgals4, Mmp7, Spon2
